Organism: Rattus norvegicus
Source: Gene Ontology annotations
Aspect: biological process
Evidence codes: IBA biological aspect of ancestor; IEA electronic annotation; ISO sequence orthology; ISS sequence or structural similarity

Genes annotated directly (9):
- Pdgfra (platelet derived growth factor receptor alpha): involved in, ISS; IBA; ISO
- Irx5 (iroquois homeobox 5): involved in, ISO
- Twist1 (twist family bHLH transcription factor 1): acts upstream of or within, ISO | involved in, ISO
- Tfap2a (transcription factor AP-2 alpha): acts upstream of or within, ISO | involved in, ISS; ISO
- Six2 (SIX homeobox 2): acts upstream of or within, ISO | involved in, IEA
- Tgfbr2 (transforming growth factor, beta receptor 2): involved in, ISO
- Eif4a3 (eukaryotic translation initiation factor 4A3): involved in, ISS; IEA; ISO
- Fgfr2 (fibroblast growth factor receptor 2): involved in, IEA; ISO
- Six1 (SIX homeobox 1): acts upstream of or within, ISO | involved in, IEA

Genes annotated directly: acts upstream of or within, ISO (27):
- Mmp16 (matrix metallopeptidase 16)
- Tgfbr1 (transforming growth factor, beta receptor 1)
- Gnas (GNAS complex locus)
- Prrx1 (paired related homeobox 1)
- Bmp4 (bone morphogenetic protein 4)
- Mmp14 (matrix metallopeptidase 14)
- Wnt9b (Wnt family member 9B)
- Tbx1 (T-box transcription factor 1)
- Smad3 (SMAD family member 3)
- Setd2 (SET domain containing 2, histone lysine methyltransferase)
- Runx2 (RUNX family transcription factor 2)
- Smad2 (SMAD family member 2)
- Ift140 (intraflagellar transport 140)
- Dlx2 (distal-less homeobox 2)
- Tbx15 (T-box transcription factor 15)
- Slc39a1 (solute carrier family 39 member 1)
- Prrx2 (paired related homeobox 2)
- Twist2 (twist family bHLH transcription factor 2)
- Slc39a3 (solute carrier family 39 member 3)
- Nodal (nodal growth differentiation factor)
- Foxc2 (forkhead box C2)
- Nipbl (NIPBL, cohesin loading factor)
- Gas1 (growth arrest-specific 1)
- Grhl2 (grainyhead-like transcription factor 2)
- Pax5 (paired box 5)
- Wdr19 (WD repeat domain 19)
- Six4 (SIX homeobox 4)

Further genes annotated to more specific terms (15):
- Ndst1 (N-deacetylase and N-sulfotransferase 1)
- Hoxa1 (homeobox A1)
- Lhx1 (LIM homeobox 1)
- Mthfd1l (methylenetetrahydrofolate dehydrogenase (NADP+ dependent) 1-like)
- Med12 (mediator complex subunit 12)
- Mef2c (myocyte enhancer factor 2C)
- Fuz (fuzzy planar cell polarity protein)
- Chst11 (carbohydrate sulfotransferase 11)
- Fgf8 (fibroblast growth factor 8)
- Tgfb2 (transforming growth factor, beta 2)
- Tulp3 (TUB like protein 3)
- Hoxa2 (homeobox A2)
- Rdh10 (retinol dehydrogenase 10)
- Gli3 (GLI family zinc finger 3)
- Tgfb3 (transforming growth factor, beta 3)

GO term: embryonic cranial skeleton morphogenesis
The process in which the anatomical structures of the cranial skeleton are generated and organized during the embryonic phase.
Identifier: GO:0048701
Synonyms: embryonic cranium morphogenesis
Parent terms: is a embryonic skeletal system morphogenesis; part of cranial skeletal system development
Child terms with annotated genes: embryonic neurocranium morphogenesis (10); embryonic viscerocranium morphogenesis (10)
